Organism: Sus scrofa
Source: Gene Ontology annotations
Aspect: biological process
Evidence codes: IEA electronic annotation

Genes annotated directly (1):
- EDNRB (endothelin receptor type B): involved in, IEA

GO term: negative regulation of neuron maturation
Any process that stops, prevents, or reduces the frequency, rate or extent of neuron maturation.
Identifier: GO:0014043
Synonyms: down regulation of neuron maturation; down-regulation of neuron maturation; downregulation of neuron maturation
Parent terms: is a regulation of neuron maturation; is a negative regulation of cell maturation
Regulates: negatively regulates neuron maturation
